Transcription factor: GRHL1 (grainyhead like transcription factor 1)
Species: Homo sapiens
Database: ChEA3 tissue library, muscle
Content: genes co-expressed with the factor in samples of this tissue

Co-expressed genes (300):
DNAH9 RP11-586D19.1 DDX25 NEK5 MOGAT3 HAMP NLRP12 CFAP97D1 KCNG4 TMPRSS11BNL AP005901.1 MS4A10 TBC1D30 SDR42E1 NANOG KLRK1 LINC02898 RP5-1000K24.2 STRC OR7E94P ACOXL RP5-1063M23.3 LCN15 MRPS17P1 ACKR2
SEC14L6 AC017081.1 AC017081.3 CRX VWA5B1 TLR10 CCR4 CYP4F8 LRRC74B ANKS4B LY9 RP11-402K9.1 PCDHA9 SYCP1 CIBAR1P2 TTC6 MYCBPAP IZUMO1 RP11-153I24.5 CFAP221 AP006285.1 AP006285.2 RP11-526A4.1 KLK10 NPFFR1
UGT1A1 ANKRD30B ANKRD62 MEIOC AICDA AC073333.1 HTN3 ZNF492 HTRA4 ERICH3 SVOP EPPIN ZBTB8B PRAM1 PRR19 TSLIG3C SLC28A2 STMND1 AL136097.1 SLC6A11 UGT2B15 MORN3 SHC4 GPR26 NWD1
ZNF665 VSIG1 DISP2 ZNF675 CLEC7A ZNF726 HERC2P4 BCL2L15 PDCD6IPP2 SCART1 AC073065.3 SACK1F CYP3A43 MAP3K15 HSD17B2 LYPD5 TSPAN10 EYS ADAM3A FAM227A ZNF430 AGBL4 XKR9 KIR3DX1 AMD1P4
CRYBB2P1 CEACAM8 RHBG AP002962.1 CNR2 CYP27C1 ARHGAP15 ZNF826P GLIPR1L2 PTPN7 ONECUT3 SPC25 CTCFL PRSS27 CTC-281F24.3 PPP5D1P KCNV1 TSSC2 LPAL2 ZFP42 C2orf81 DNAH7 TTC22 NMUR1 PXYLP1
GYG2P1 BCAS4 CCDC38 SPIRE2 CDKL5 HELB ZNF713 HERC2P8 SPATA31C1 KCNMB1 CA5A HERC2P5 RP11-749H20.3 SCLY CAPS SPP2 WHAMMP3 OTOA TMEM78 CCDC144CP SLC9A4 RP11-47I22.4 FRRS1L DRAXIN NME7
FFAR1 CCDC198 CHRNB4 CREG2 ADGRF1 ZNF382 RP11-153M7.3 RP11-566K19.12 AC109486.1 AL023875.1 GSG1 SLFN12L PRLHR SLC4A8 RASSF6 CLCN2 LDHAL6CP ZNF429 GSDMA NIBAN3 TCAF2 POTEI ZKSCAN3 RP11-192H23.4 SLC6A20
EPS15P1 CD226 FAM221A AF111168.1 BORCS8 ZNF716 SPN SYT16 COX6B2 GLRA3 WDR17 SLC12A1 ITK CCDC158 C12orf76 CASP16P KCNJ15 CYP1A2 GSTO2 AC156455.2 PCDHA4 BEND2 KCNAB3 PLPP2 ZNF347
ADGRE4P CLEC2D FAM186A ORC6 TCTN1 DNASE1L3 ADH4 SPATA6L XRCC2 MEFV GNRHR2 CORO2A RILPL2 KLRD1 ACBD7 C4orf36 BICDL1 XKR5 MGAT4C TTC16 RP11-52B19.10 TOGARAM2 RP11-583F2.1 DNAAF1 HSD17B13
RAB11FIP4 HTN1 TVP23A GALR1 XKR4 RP11-286N22.8 SH2D3A CHRNA7 FAAP24 ZNF99 C2orf92 UGT8 PDE12 LRRC57 ZC3H11D SCIN MCF2L2 ABCA12 LLNLF-187D8.1 ECT2L ZNF519 ZDHHC15 LCTL CNGB1 LGSN
KIF6 CCDC30 PIGL ZNF200 ANKRD30BP2 POU2AF1 SLC60A1 MCOLN2 CFAP69 CTB-134H23.3 MTND2P39 SPIB ADGRV1 HINFP ZNF66 CCDC27 ODF2L DOCK8-AS1 TMEM192 SAG ZNF26 ZNF506 RP11-570L14.1 SFXN2 FUT9
ZNF670-ZNF695 CCDC122 EFCAB6 ZNF208 KYNU GFOD2 CATSPERB ANKRD36BP2 PARP15 TERB1 SLC27A5 ZNF483 SMG1P7 ZNF101 UNC79 PMCHL1 SEPTIN14 CEP43 ZSCAN30 METTL21A ATP10B ZNF257 RP11-307A17.2 CTRC WDPCP
